Organism: Xenopus laevis
Source: Xenbase phenotype annotations

Genes whose perturbation gives this phenotype (2):
- tyr.L (tyrosinase L homeolog): CRISPR PMID:25897376
- tyr.S (tyrosinase S homeolog): CRISPR PMID:25897376

Phenotype: decreased pigmentation in the head
Decreased or loss of pigmentation of head.
Identifier: XPO:0141339
Synonyms: head hypopigmentation; loss of pigment in the head
